# Bronchomalacia

Organism: Homo sapiens
Source: Rat Genome Database disease ontology annotations
Evidence codes: IAGP association of genotype and phenotype

A congenital or acquired condition of underdeveloped or degeneration of CARTILAGE in the BRONCHI. This results in a floppy bronchial wall making patency difficult to maintain. It is characterized by wheezing and difficult breathing.

Genes annotated directly (6):
- CHD4 (chromodomain helicase DNA binding protein 4): IAGP from ClinVar PMID:25741868
- DDX3X (DEAD-box helicase 3 X-linked): IAGP from ClinVar PMID:25741868
- ELN (elastin): IAGP from ClinVar PMID:28492532
- LRP2 (LDL receptor related protein 2): IAGP from ClinVar PMID:25741868
- NPR2 (natriuretic peptide receptor 2): IAGP from ClinVar
- OBSL1 (obscurin like cytoskeletal adaptor 1): IAGP from ClinVar PMID:25741868

Further genes annotated to more specific terms (1):
ERF

Identifier: DOID:9008965
Synonyms: bronchi chondromalacia; bronchi chondromalacias; bronchomalacias; chondromalacia of bronchi; Williams-Campbell syndrome
Parent terms: is a Tracheobronchomalacia
Child terms with annotated genes: CHITAYAT SYNDROME (1)
